microRNA set: response to amino acid starvation (GO:1990928)
Species: Mus musculus
Database: miEAA, GO Annotations indirect mature

microRNAs (19):
- mmu-miR-106a-5p
- mmu-miR-106b-5p
- mmu-miR-17-5p
- mmu-miR-1894-5p
- mmu-miR-20a-5p
- mmu-miR-20b-5p
- mmu-miR-329-3p
- mmu-miR-344d-3p
- mmu-miR-344e-3p
- mmu-miR-350-3p
- mmu-miR-362-3p
- mmu-miR-363-5p
- mmu-miR-410-3p
- mmu-miR-412-5p
- mmu-miR-466f-3p
- mmu-miR-466i-3p
- mmu-miR-532-3p
- mmu-miR-709
- mmu-miR-93-5p
